# clathrin coat of coated pit

Organism: Homo sapiens
Source: Harmonizome dataset GO Cellular Component Annotations 2023
Set type: cellular component
Association: gene-cellular component associations from curated gene annotations
Measurement: association by literature curation

The coat found on coated pits and the coated vesicles derived from coated pits; comprises clathrin and the AP-2 adaptor complex. (Gene Ontology, GO_0030132)

Genes (13):
- SYNJ1 (synaptojanin 1)
- EPS15 (epidermal growth factor receptor pathway substrate 15)
- AP2B1 (adaptor related protein complex 2 subunit beta 1)
- AP2M1 (adaptor related protein complex 2 subunit mu 1)
- STON1 (stonin 1)
- EPS15L1 (epidermal growth factor receptor pathway substrate 15 like 1)
- SLC18A3 (solute carrier family 18 member A3)
- AP2A1 (adaptor related protein complex 2 subunit alpha 1)
- SGIP1 (SH3GL interacting endocytic adaptor 1)
- PICALM (phosphatidylinositol binding clathrin assembly protein)
- STON2 (stonin 2)
- AP2A2 (adaptor related protein complex 2 subunit alpha 2)
- AP2S1 (adaptor related protein complex 2 subunit sigma 1)

Link: http://amigo.geneontology.org/amigo/term/GO:0030132
